Organism: Homo sapiens
Source: Enrichr library lncHUB lncRNA Co-Expression
Set type: genes whose expression correlates most with the named gene across public RNA-seq samples
Resource: https://amp.pharm.mssm.edu/lnchub/

Genes (100):
CARF ZEB2 BPTF DISC1 SPDYE2 ASH1L LRRC37B TAS2R30 TAS2R50 AGO3 SPDYE1 PGBD4 SPATA31G1 KMT2C VPS13B SPDYE8 BAZ2B ARL17A SPDYE5 ASB14 BDP1 PNPO ZBTB20 GPR52 BRAF
TAS2R31 INO80D ZNF81 ZNF619 PTCD2 VPS13C ANKAR ANKRD36 LRRC37A TBCK ZNF782 BTBD18 NF1 HMBOX1 SPDYE16 CCDC7 TYW5 POU5F2 CHD9 MKLN1 BLTP1 ZNF91 RICTOR ARL17B SHPRH
HELZ TCEANC2 UBN2 TNRC6B EXOG ANKRD36B GCNT7 TASOR N4BP2L2 ZC3H6 TAS2R46 CCDC88A SPDYE9 ANKRD61 RC3H1 RFX7 MBD5 TAS2R13 NUDT13 SPDYE3 TSSK4 SPAG9 TAS2R3 C11orf65 FAM186B
ZNF573 TAS2R20 ZNF708 OSGEPL1 EBLN2 TAOK1 ZNF852 TAS2R4 NKTR KMT2A ZNF519 CPLANE1 PROX2 ZNF717 GPATCH11 SPDYE2B WDPCP ZNF546 TBC1D5 ZNF660 TAS2R19 ZBTB37 ZNF621 KANSL1 OCLM

Gene set: SP2-AS1
